dITP diphosphatase activity
Pseudomonas aeruginosa PAO1, Gene Ontology annotations

Catalysis of the reaction: dITP + H2O = dIMP + H+ + diphosphate.

Identifier: GO:0035870
Synonyms: 2'-deoxyinosine-5'-triphosphate pyrophosphohydrolase activity; deoxyinosine triphosphate pyrophosphatase activity; dITP pyrophosphatase activity
Parent terms: is a nucleoside triphosphate diphosphatase activity
Aspect: molecular function
Evidence codes: IBA biological aspect of ancestor; IEA electronic annotation

Genes annotated directly (1):
- PA0387 (non-canonical purine NTP pyrophosphatase): enables, IBA; IEA
